# D[Leu4,Dap8]VP

Organism: Homo sapiens
Source: Probes & Drugs

Targets (4):
- AVPR1A (arginine vasopressin receptor 1A): biochemical pActivity 5.48
- AVPR1B (arginine vasopressin receptor 1B): cellular pActivity 9.42
- AVPR2 (arginine vasopressin receptor 2): biochemical pActivity 6.62
- OXTR (oxytocin receptor): cellular pActivity 6.87
